Organism: Rattus norvegicus
Source: Rat Genome Database disease ontology annotations
Evidence codes: ISO sequence orthology

Genes annotated directly (1):
- Xrcc2 (X-ray repair cross complementing 2): ISO from OMIM; ISO from ClinVar PMID:25741868

Disease: spermatogenic failure 50
A spermatogenic failure that is characterized by azoospermia resulting from meiotic arrest at prophase I that has material basis in homozygous or compound heterozygous mutation in the XRCC2 gene on chromosome 7q36.1.
Identifier: DOID:0112272
Synonyms: SPGF50
Parent terms: is a autosomal recessive disease; is a spermatogenic failure; is a azoospermia
